microRNA set: ERVMER61-1
Species: Homo sapiens
Database: miEAA, NPInter precursor

microRNAs (1):
- hsa-mir-320a
